Organism: Escherichia coli K-12
Source: Gene Ontology annotations
Aspect: molecular function
Evidence codes: EXP inferred from experiment; IBA biological aspect of ancestor; IDA direct assay; IEA electronic annotation

Genes annotated directly (1):
- gdhA (glutamate dehydrogenase): enables, EXP PMID:235298; IDA PMID:241744; IEA; IBA

Complexes and other annotated entities (1):
- Glutamate dehydrogenase complex: enables, IDA PMID:23879525

GO term: L-glutamate dehydrogenase (NADP+) activity
Catalysis of the reaction: L-glutamate + NADP+ + H2O = 2-oxoglutarate + NH4+ + NADPH + H+.
Identifier: GO:0004354
Parent terms: is a L-glutamate dehydrogenase [NAD(P)+] activity
